Structure: mesothoracic leg taste bristle chemosensory neuron
Species: Drosophila melanogaster
Database: Alliance of Genome Resources curated wild-type expression
Description: Gustatory neuron innervating a mesothoracic leg taste bristle. There are between 2 and 4 per bristle (Stocker, 1994).
Identifier: FBbt:00100132
Parent terms: is a leg taste bristle chemosensory neuron

Genes expressed here (24):
- mtt (mangetout): (adult stage, in situ reporter) PMID:19564899
- Ir52a (Ionotropic receptor 52a): (adult stage, in situ reporter) PMID:30315166
- Ir7c (Ionotropic receptor 7c): (adult stage, in situ reporter) PMID:30315166
- Ir47a (Ionotropic receptor 47a): (adult stage, in situ reporter) PMID:30315166
- ppk29 (pickpocket 29): (adult stage, in situ reporter) PMID:22915128
- Ir76b (Ionotropic receptor 76b): (adult stage, in situ reporter) PMID:30315166
- Ir11a (Ionotropic receptor 11a): (adult stage, in situ reporter) PMID:30315166
- Ir94e (Ionotropic receptor 94e): (adult stage, in situ reporter) PMID:30315166
- Ir52b (Ionotropic receptor 52b): (adult stage, in situ reporter) PMID:30315166
- Ir60c (Ionotropic receptor 60c): (adult stage, in situ reporter) PMID:30315166
- Ir52c (Ionotropic receptor 52c): (adult stage, in situ reporter) PMID:30315166
- Ir7a (Ionotropic receptor 7a): (adult stage, in situ reporter) PMID:30315166
- pros (prospero): (pupal stage P6, in situ reporter) PMID:10777805
- Ir52d (Ionotropic receptor 52d): (adult stage, in situ reporter) PMID:30315166
- ppk25 (pickpocket 25): (adult stage, in situ reporter) PMID:22915128
- Ir67a (Ionotropic receptor 67a): (adult stage, in situ reporter) PMID:30315166
- Gr33a (Gustatory receptor 33a): (adult stage, in situ reporter) PMID:19765987
- Ir20a (Ionotropic receptor 20a): (adult stage, in situ reporter) PMID:30315166
- Ir56a (Ionotropic receptor 56a): (adult stage, in situ reporter) PMID:30315166
- Ir62a (Ionotropic receptor 62a): (adult stage, in situ reporter) PMID:30315166
- Ir94h (Ionotropic receptor 94h): (adult stage, in situ reporter) PMID:30315166
- Ir56d (Ionotropic receptor 56d): (adult stage, in situ reporter) PMID:30315166
- ppk23 (pickpocket 23): (adult stage, in situ reporter) PMID:22915128; (adult stage, in situ reporter) PMID:22438833
- Ir56b (Ionotropic receptor 56b): (adult stage, in situ reporter) PMID:30315166
